generation of catalytic spliceosome for second transesterification step
Caenorhabditis elegans, Gene Ontology annotations

Conformational rearrangement of the spliceosomal complex containing the RNA products from the 1st step of splicing to form the catalytic site for the second step of splicing.

Identifier: GO:0000350
Synonyms: formation of catalytic spliceosome for second transesterification step
Parent terms: is a protein-RNA complex assembly; part of spliceosomal conformational changes to generate catalytic conformation
Aspect: biological process
Evidence codes: IBA biological aspect of ancestor; IEA electronic annotation

Genes annotated directly (2):
- isy-1 (Protein isy-1): involved in, IEA; IBA
- prp-18 (Pre-mRNA-splicing factor 18): involved in, IBA
